Organism: Homo sapiens
Source: Harmonizome dataset GO Biological Process Annotations 2015
Set type: biological process

Genes (8):
CYLD EIF3J FTSJ1 RPL36A RPS20 RPS3 RPS3A RPS7

Gene list: cytoplasmic translation
The chemical reactions and pathways resulting in the formation of a protein in the cytoplasm. This is a ribosome-mediated process in which the information in messenger RNA (mRNA) is used to specify the sequence of amino acids in the protein. (Gene Ontology, GO_0002181)
Link: http://amigo.geneontology.org/amigo/term/GO:0002181
